Organism: Homo sapiens
Source: Enrichr library ARCHS4 TFs Coexp
Set type: genes whose expression correlates most with the named gene across public RNA-seq samples
Resource: http://amp.pharm.mssm.edu/archs4

Genes (299):
CCDC120, RP11-248C1.3, PPP2R5A, CECR7, COG4, AGK, FCHO1, PCM1, VPS13C, ACTR2, NAA35, ZDHHC15, RGS17, RP11-314A20.1, STAMBPL1, TIA1, PCTP, SNX15, RPL21P134, SPATA17, MAP2K4, GNAI1, ZNF215, RPL21P33, CBX2,
SUZ12, RRAGC, SLC30A9, NPM1P39, TTC1, ATPAF1, RP11-56M3.1, SLC60A2P1, MED30, PIEZO2, DCTN2, MAPK8, RPL34P6, RP11-345J4.6, OSBPL6, NPM1P18, RP1-228H13.1, POLI, IQGAP2, RP11-367G18.2, AP1S2, MORC3, ZNF702P, KCTD6, ZNF594,
KANSL1L, ZNF175, SMIM15, ATXN10, RP11-1O7.1, STAM2, UCHL3, LDAH, RPL7P1, ZNF766, TMED7, AC010733.5, HNRNPA1L3, KIF28P, TRIM22, ABHD17B, SLK, THEM4, BCRP3, DNAJA2, SRSF8, IPO7, RGPD5, TRIM52, SEZ6,
STXBP3, RPSAP36, CD300LG, SLF2, MRPL44, TSR3, AC010468.1, PPP2R5C, FRMD4B, RPSAP29, UBP1, WASHC5, ATP6V1C1, ADGRG4, RPL7P41, AC136352.3, RP1-34L19.1, SLC12A6, MAP10, DRG2, APPL1, HMGN1, SERAC1, VCPKMT, AKAP1,
ANAPC5, ZNF619, SYK, CHAF1B, UNC50, EFHC2, QPCTL, LIMD1, SMG9, SHLD1, SNX14, FAM30B, LGSN, RP11-244E17.1, UBLCP1, DHX32, GALNTL5, AC007875.2, HERC5, TMEM143, RUNX2, SYF2, SRD5A1, ZDHHC4, ACSS2,
LHFPL5, ZNF518A, PECAM1, HAP1, RPSAP74, KLHL12, NPM1P19, UXT, PHF20L1, PABIR2, BACH1, PYGO1, KLHL6, VMA22, CAND1, HNRNPA1P40, RP11-1305N21.3, GJD2, VPREB1, ZC3H6, RPL9P32, RPL9P7, LRRC8C, RP11-434D12.1, TRIM13,
ADAMTS6, XPC, USP1, NPM1P6, SMIM5, BLOC1S1, CTD-2319I12.10, TMX3, WHR1, UFM1, B3GALT1, FBXO33, EEF1A1P13, FAM50B, ABCA17P, RP11-693N9.2, NMT2, THOC2, CCT2, MEF2A, DCK, FDXACB1, HOXA7, ACKR2, RAB1A,
RPL7AP66, CUL3, RIPPLY3, FLOT2, DTX4, MSANTD1, ANKIB1, DROSHA, IL17RC, RIMKLB, DNAJC30, IDO2, ERLEC1, NOC4L, MRFAP1L1, IGBP1, SHOC2, RP11-235E17.2, SGK3, CCDC39, FBXL8, RIOX2, RPL18AP15, CNOT10, VDAC1P8,
RP4-706A16.3, LRP2BP, FNIP1, TSNAX, RPSAP12, PIR, PABPC1L, RPSA2, RPL7P6, SOX13, PFDN1, CTC-575D19.1, SPNS3, KCNV1, ADAMTS10, RPS3AP47, MAPKAPK5, NIPBL, CDC42SE2, RPL7P44, ECM2, AC009245.3, RNF19A, LANCL3, PITRM1,
BTBD7, CAT, SMIM3, EEF1A1P11, FAM30C, GIT1, ANAPC16, CIDEB, NR1H3, NCF4, MAP4K5, ZMYM5, AP000281.1, DLAT, ZBP1, OMA1, ZNF224, RP11-8J23.1, TMEM268, ZNF18, PI4KAP1, PLAGL1, PI4KAP2, TMEM144, MR1,
CRACR2A, LATS2, ZNF292, ZNF839, LDHAL6A, SPAST, MXD3, TPP1, ARAP2, SYNJ1, NF1P9, ATF2, UNC119B, SYT12, CNOT6L, ZNF436, TMEM38B, ZNF552, PAK2, CDK17, MGAT4A, PRR14L, SLC44A3-AS1, ZNF789, TCEA2,
NXF1, FAM217B, CTC-451P13.1, TPT1P10, GNAQP1, RAVER2, UBL4A, ZNF589, S100PBP, RP11-57C19.2, SAP30L, TMEM168, MRM2, WBP11, ZFP3, ALKBH2, STYX, SPIN1, PLA2G15, RPSAP54, DDX41, ZNF717, TOPORS, DBR1

Gene set: ZNF131 human tf ARCHS4 coexpression
